Structure: Capaap
Species: Caenorhabditis elegans
Database: WormBase anatomy annotations
Description: embryonic cell
Identifier: WBbt:0006454
Parent terms: is a embryonic cell

Genes expressed here (2):
- hcp-3 (Histone H3-like centromeric protein hcp-3): uncertain, WBPaper00005281
- R144.3 (C2H2-type domain-containing protein): WBPaper00040986
